Organism: Saccharomyces cerevisiae S288C
Source: Gene Ontology annotations
Aspect: molecular function
Evidence codes: RCA reviewed computational analysis

Genes annotated directly (1):
- ALD2 (aldehyde dehydrogenase (NAD(+)) ALD2): enables, RCA (part of ethanol catabolic process; occurs in cytosol; has input acetaldehyde; has input water; has input NAD(1-))

GO term: acetaldehyde dehydrogenase (acetylating, NAD+) activity
Catalysis of the reaction: acetaldehyde + CoA + NAD+ = acetyl-CoA + NADH + H+.
Identifier: GO:0008774
Parent terms: is a oxidoreductase activity, acting on the aldehyde or oxo group of donors, NAD or NADP as acceptor
